Gene list: SLC23A1
Species: Homo sapiens
Database: Harmonizome dataset Pathway Commons Protein-Protein Interactions
Description: solute carrier family 23 (ascorbic acid transporter), member 1. The absorption of vitamin C into the body and its distribution to organs requires two sodium-dependent vitamin C transporters. This gene encodes one of the two transporters. The encoded protein is active in bulk vitamin C transport involving epithelial surfaces. Previously, this gene had an official symbol of SLC23A2. Alternatively spliced transcript variants encoding different isoforms have been found for this gene. [provided by RefSeq, Dec 2008] (NCBI Entrez Gene Database, 9963)
Link: http://www.ncbi.nlm.nih.gov/gene/9963
Set type: interacting protein
Association: protein-protein associations from low-throughput or high-throughput protein-protein interaction data
Measurement: association by data aggregation

Genes (17):
ACTN2, AKAP9, CAMK2A, CAMK2B, CAMK2D, CAMK2G, DLG4, GRB2, GRIN1, GRIN2A, GRIN2B, GRIN2C, GRIN2D, NCK1, NEFL, PIK3R1, PLCG1
